GO term: nucleoside diphosphate catabolic process
Species: Homo sapiens
Database: Gene Ontology annotations
Description: The chemical reactions and pathways resulting in the breakdown of a nucleoside diphosphate, a compound consisting of a nucleobase linked to a deoxyribose or ribose sugar esterified with diphosphate on the sugar.
Identifier: GO:0009134
Synonyms: nucleoside diphosphate breakdown; nucleoside diphosphate catabolism; nucleoside diphosphate degradation
Parent terms: is a nucleoside diphosphate metabolic process; is a nucleoside phosphate catabolic process
Child terms with annotated genes: purine nucleoside diphosphate catabolic process (42); pyrimidine nucleoside diphosphate catabolic process (4); ribonucleoside diphosphate catabolic process (48)
Aspect: biological process
Evidence codes: IBA biological aspect of ancestor

Genes annotated directly: involved in, IBA (4):
ENTPD1, ENTPD8, ENTPD3, ENTPD2

Further genes annotated to more specific terms (45):
- HK3 (hexokinase 3)
- TPI1 (triosephosphate isomerase 1)
- PGK1 (phosphoglycerate kinase 1)
- UCP2 (uncoupling protein 2)
- PFKFB3 (6-phosphofructo-2-kinase/fructose-2,6-biphosphatase 3)
- NT5E (5'-nucleotidase ecto)
- ENTPD7 (ectonucleoside triphosphate diphosphohydrolase 7)
- ENTPD6 (ectonucleoside triphosphate diphosphohydrolase 6)
- PKM (pyruvate kinase M1/2)
- PFKP (phosphofructokinase, platelet)
- ALDOA (aldolase, fructose-bisphosphate A)
- HKDC1 (hexokinase domain containing 1)
- PKLR (pyruvate kinase L/R)
- ENTPD4 (ectonucleoside triphosphate diphosphohydrolase 4)
- ALDOB (aldolase, fructose-bisphosphate B)
- ENTPD5 (ectonucleoside triphosphate diphosphohydrolase 5)
- FOXK1 (forkhead box K1)
- FOXK2 (forkhead box K2)
- ENO3 (enolase 3)
- BPGM (bisphosphoglycerate mutase)
- NUDT5 (nudix hydrolase 5)
- AMPD3 (adenosine monophosphate deaminase 3)
- HK2 (hexokinase 2)
- GAPDH (glyceraldehyde-3-phosphate dehydrogenase)
- ENO2 (enolase 2)
- PGAM2 (phosphoglycerate mutase 2)
- GCK (glucokinase)
- ENO1 (enolase 1)
- PFKFB4 (6-phosphofructo-2-kinase/fructose-2,6-biphosphatase 4)
- ENO4 (enolase 4)
- LDHA (lactate dehydrogenase A)
- PFKL (phosphofructokinase, liver type)
- ALDOC (aldolase, fructose-bisphosphate C)
- GPI (glucose-6-phosphate isomerase)
- HK1 (hexokinase 1)
- PFKFB2 (6-phosphofructo-2-kinase/fructose-2,6-biphosphatase 2)
- NUDT18 (nudix hydrolase 18)
- PGAM4 (phosphoglycerate mutase family member 4)
- ADPGK (ADP dependent glucokinase)
- PFKM (phosphofructokinase, muscle)
- PFKFB1 (6-phosphofructo-2-kinase/fructose-2,6-biphosphatase 1)
- GAPDHS (glyceraldehyde-3-phosphate dehydrogenase, spermatogenic)
- PGK2 (phosphoglycerate kinase 2)
- PGAM1 (phosphoglycerate mutase 1)
- PGM1 (phosphoglucomutase 1)
